# PMC2895421__F2

Organism: Homo sapiens
Source: Harmonizome dataset PFOCR Pathway Figure Associations 2024
Set type: pathway
Association: protein-pathway associations extracted from figures in published literature
Measurement: association by literature curation

Convergent signaling pathways where inflammation and metabolic signaling intersect along the CHIEF pathway (Pathway Figure Optical Character Recognition, )

Genes (14):
- PIK3CA (phosphatidylinositol-4,5-bisphosphate 3-kinase catalytic subunit alpha)
- TNF (tumor necrosis factor)
- IKBKB (inhibitor of nuclear factor kappa B kinase subunit beta)
- MTOR (mechanistic target of rapamycin kinase)
- IL4 (interleukin 4)
- TSC1 (TSC complex subunit 1)
- TSC2 (TSC complex subunit 2)
- SOCS1 (suppressor of cytokine signaling 1)
- IRS1 (insulin receptor substrate 1)
- PTEN (phosphatase and tensin homolog)
- SOCS2 (suppressor of cytokine signaling 2)
- IL6 (interleukin 6)
- IRS2 (insulin receptor substrate 2)
- AKT1 (AKT serine/threonine kinase 1)

Study: PMC2895421
Link: https://pfocr.wikipathways.org/figures/PMC2895421__F2.html
